GO term: pteridine-containing compound metabolic process
Species: Arabidopsis thaliana
Database: Gene Ontology annotations
Description: The chemical reactions and pathways involving any compound containing pteridine (pyrazino(2,3-dipyrimidine)), e.g. pteroic acid, xanthopterin and folic acid.
Identifier: GO:0042558
Synonyms: pteridine and derivative metabolic process; pteridine and derivative metabolism; pteridine-containing compound metabolism
Parent terms: is a metabolic process
Child terms with annotated genes: folic acid-containing compound metabolic process (37); pteridine-containing compound biosynthetic process (33); tetrahydrobiopterin metabolic process (3)
Aspect: biological process
Evidence codes: IEA electronic annotation

Genes annotated directly (2):
- AT1G69190 (Dihydropterin pyrophosphokinase / Dihydropteroate synthase): involved in, IEA
- AT4G30000 (Dihydropterin pyrophosphokinase / Dihydropteroate synthase): involved in, IEA

Further genes annotated to more specific terms (37):
5-FCL ADCL AT1G10310 AT1G29810 AT2G20830 AT2G21550 AT2G38660 AT3G07270 AT3G12290 AT4G00600 AT4G17360 AT5G47435 AT5G51110 DFB DFC DFD EDA36 emb1997 EMB3127 FOLB1 FOLB2 FOLB3 GGH1 GGH2 GGH3
GLA1 MTHFR1 MTHFR2 SHM1 SHM2 SHM3 SHM4 SHM6 SHM7 THFS THY-1 THY-2
